ALLETHRIN CTD 00000946
Homo sapiens, Enrichr library DSigDB

Set type: genes related to a drug: targets, kinase assay hits, perturbation signatures and literature links
Resource: http://tanlab.ucdenver.edu/DSigDB/DSigDBv1.0/

Genes (25):
AR BAX BCL2 CASP3 CES1 CYP19A1 CYP3A4 ESR1 HSPB1 IFNG IL1B IL4 MMP9 MTF1 MYC NFE2L2 NR1I2 NR3C1 PPARD PPARG RARA SP1 TDP1 TNF WNT10B
